Gene set: PMC2813875-pone.0008990.s004.xls-Genes Up Blood-Gene Name
Species: Homo sapiens
Database: Enrichr library Rummagene signatures
Study: PMC2813875
Set type: gene sets mined from supplementary tables of open-access papers
Resource: https://rummagene.com/

Labelled up (695):
A1CF, ABHD3, ABHD5, ABI3, ABTB1, ACAP2, ADAM19, ADAM8, ADGRG3, ADIPOR1, ADORA2A, ADRB2, AGO4, AGTRAP, AHSP, AIM2, AKIP1, ALAS2, ALOX15, ALOX5, ALOX5AP, ALPK1, ALPL, ANKRD13A, ANKRD13D,
ANKRD44, ANO9, AOAH, APAF1, APOBEC3B, APOBEC3D, APOBEC3F, APOBEC3G, APOBEC3H, AQP9, ARAP1, ARHGAP26, ARHGAP27, ARHGEF18, ARL11, ARL14, ARL4C, ARPC5, ARSG, ASAP1, ASCC2, ATM, ATOSB, ATP6V1A, ATXN7,
B3GALT4, B3GNT8, BACH2, BANK1, BASP1, BCL11B, BCL2, BCL2L1, BEST1, BNIP3L, BTLA, BTN2A1, BTN2A2, BTN2A3P, C5AR1, C5AR2, CA1, CARD11, CASP4, CASP5, CASS4, CBL, CCL20, CCL4, CCL4L1,
CCL4L2, CCL5, CCND3, CCNJL, CCR1, CCR2, CCR3, CCR4, CCR6, CCR7, CD180, CD1D, CD2, CD226, CD247, CD27, CD28, CD300C, CD300E, CD300LB, CD3D, CD3E, CD3G, CD4, CD40LG,
CD46, CD5, CD55, CD6, CD7, CD79A, CD8A, CD93, CD96, CDA, CDC14A, CDC34, CDH9, CEACAM21, CEACAM3, CEACAM4, CFLAR, CFP, CHST15, CHST5, CHST6, CKLF, CKS1B, CLEC12A, CLEC2D,
CLEC4A, CLEC4E, CLEC7A, CLTC, CMIP, CNR2, COP1, COTL1, CPQ, CR1, CR1L, CRACR2A, CREB5, CST7, CTNNB1, CX3CR1, CXCR2, CXCR5, CYB5R4, CYBA, CYBB, CYLD, CYP11B1, CYP11B2, CYRIB,
CYSLTR2, CYTH1, DBNL, DCAF12, DCP2, DEDD2, DEFA5, DENND1C, DENND2D, DHRS9, DISC1, DLGAP4, DMTN, DOCK5, DOK2, DPEP2, DPM2, DPYD, DUSP6, E2F2, EDAR, EEIG1, EFHD2, ENAH, ENTPD1,
EPB41, EPB42, EPO, ETS1, EVL, EVX1, FAM110A, FAM120A, FAM53B, FAS, FBXO7, FCER1G, FCGR1A, FCGR1BP, FCGR2A, FCGR2B, FCGR2C, FCGR3A, FCGR3B, FCMR, FCN1, FCN2, FCRL1, FCRL2, FCRL3,
FCRL5, FCRL6, FCRLA, FFAR2, FGD2, FGL2, FGR, FKBP8, FLOT2, FLT3LG, FPR1, FRAT1, FRAT2, FYB1, FYN, GAB2, GAB4, GBP1, GBP2, GBP3, GIMAP1, GIMAP4, GIMAP5, GIMAP7, GLT1D1,
GPBAR1, GPR132, GPR141, GPR171, GPR183, GPR52, GPR65, GPRIN3, GRAP2, GRB2, GRK6, GSDMA, GUCY2C, GUK1, GXYLT1, GZMA, GZMB, GZMH, GZMK, HBA1, HBA2, HBB, HBD, HCAR2, HCAR3,
HCK, HECA, HELB, HGSNAT, HK3, HLA-DOB, HOXB1, HRH2, HSD3B1, HSD3B2, HTR3B, HVCN1, IDO2, IFI30, IFIT2, IFITM2, IFITM3, IFNAR2, IFNGR2, IGF2R, IGSF6, IKZF3, IL10RA, IL10RB, IL12RB1,
IL15, IL17B, IL17RA, IL18RAP, IL1R2, IL1RN, IL21R, IL2RB, IL4R, IL6R, IL7R, IMPDH1, INKA2, INPP4A, IPCEF1, IPMK, IQGAP1, IQSEC1, IRF2, IRF8, ISG20, ITGAM, ITGAX, ITGB3, ITK,
ITLN1, ITLN2, ITM2B, ITPKB, ITPRIP, KCNB2, KCNE3, KCNJ15, KCNJ2, KIAA0040, KIF21B, KIR2DL1, KIR2DL2, KIR2DL3, KIR2DL4, KIR2DL5A, KIR2DL5B, KIR2DP1, KIR2DS1, KIR2DS2, KIR2DS3, KIR2DS4, KIR2DS5, KIR3DL1, KIR3DL2,
KIR3DL3, KIR3DP1, KIR3DS1, KIRREL1, KLF1, KLF13, KLF2, KLF3, KLRB1, KLRC1, KLRC4, KLRC4-KLRK1, KLRD1, KLRK1, KRT1, KRT23, KRT7, KRTAP10-1, KRTAP10-10, KRTAP10-11, KRTAP10-12, KRTAP10-2, KRTAP10-3, KRTAP10-4, KRTAP10-5,
KRTAP10-6, KRTAP10-8, KRTAP10-9, KRTAP13-2, KRTAP13-4, LAT, LCK, LEF1, LFNG, LILRA1, LILRA2, LILRA3, LILRA4, LILRA5, LILRA6, LILRB1, LILRB2, LILRB5, LIMD2, LITAF, LPAR2, LPCAT1, LPXN, LRFN5, LRP10,
LRRC25, LRRC37A, LRRC37A2, LRRC37A3, LRRC37B, LRRC4, LRRK2, LTB, LTB4R, LY86, LY9, LY96, LYST, LYZ, MAG, MAML1, MAN2A2, MAP2K3, MAP3K1, MAP3K15, MAP3K3, MAST3, MBNL1, MBP, MEFV,
MEGF9, MGAM, MIA3, MME, MMP25, MMP9, MNDA, MOB3A, MPEG1, MPPE1, MS4A1, MSRB1, MTERF1, MTFR2, MTHFS, MTMR3, MUC17, MXD1, MYD88, MYO9B, NABP1, NAMPT, NCF1, NCF1B, NCF1C,
NCF2, NCR1, NCR3, NDE1, NDEL1, NDOR1, NELL2, NFAM1, NIBAN1, NIBAN3, NINJ1, NKG7, NLRC4, NLRP1, NLRP12, NLRP6, NMU, NOD2, NOTCH1, NPL, NPRL3, NRGN, NSFL1C, NUAK2, NUMB,
OGFRL1, OR10H1, OR10H2, OR10H5, OR2H1, OR4F16, OR4F21, OR4F29, OR4F3, OR6S1, OSTF1, OXNAD1, P2RY10, P2RY13, PACS1, PADI2, PADI4, PAG1, PAK1, PARP14, PARP8, PDE3B, PELI1, PF4, PF4V1,
PFKFB4, PFN1, PGGHG, PGLYRP1, PGS1, PHOSPHO1, PICALM, PIEZO1, PIGB, PIK3AP1, PIK3R5, PILRB, PIP4K2A, PLCG2, PLEKHM1, PLEKHO2, PPCDC, PRDM1, PRF1, PRKCD, PRKCH, PRKD2, PROK2, PRR13, PRR15L,
PSTPIP1, PTAFR, PTGDR, PTK2B, PTPRE, PTPRJ, PVRIG, PYHIN1, QPCT, RAB27A, RAB31, RASA2, RASA3, RASGRP1, RASSF2, RASSF3, RBM38, RELT, RESF1, RFX6, RGS14, RGS19, RGS2, RGS9, RIGI,
RNASE6, RNF10, RNF166, RNF213, RPRM, RUBCNL, S100A11, S100A3, S100A8, S100A9, SAMD3, SAMHD1, SARDH, SCIMP, SCRT1, SDCBP, SEC14L1, SECTM1, SEMA4A, SEMA4D, SERINC5, SH2D1A, SH2D1B, SH2D3C, SH3BP1,
SH3BP2, SIDT1, SIGLEC10, SIGLEC11, SIGLEC14, SIGLEC16, SIGLEC5, SIRPA, SIRPB1, SIRPG, SIT1, SKAP1, SLA, SLAMF1, SLAMF7, SLC11A1, SLC12A9, SLC15A3, SLC15A4, SLC16A3, SLC22A4, SLC25A37, SLC25A39, SLC31A2, SLC4A1,
SLC6A6, SLFN5, SMAP2, SMCHD1, SMN1, SMN2, SNAP23, SNCA, SNX10, SORD, SORL1, SOST, SP110, SP140, SP140L, SPC24, SPIB, SPRR4, SSH2, ST3GAL2, STAT4, STAT6, STK38, STRADB, STX3,
STXBP2, SULT1B1, SUSD6, SYK, SYTL3, TANGO2, TANK, TAS2R3, TASP1, TBC1D2, TBC1D7, TBXA2R, TCF7, TCIRG1, TCL1A, TCP11L2, TEKT4, TENT5C, TESC, TET2, TFF2, TGFBR2, THEMIS, TIPARP, TLE3,
TLK2, TLR1, TLR2, TLR4, TLR6, TLR8, TM6SF1, TMC6, TMEM131L, TMEM140, TMEM164, TMEM40, TNFAIP2, TNFRSF10A, TNFRSF10B, TNFRSF10C, TNFRSF10D, TNFRSF1B, TNFRSF9, TNFSF14, TRAF1, TRAPPC14, TRAT1, TREM1, TRIM21,
TRIM25, TRMT11, TTC24, TUBB1, TUT7, TYROBP, UBASH3A, UBN1, UBXN6, UCP1, UIMC1, USP3, VAMP1, VASP, VCAN, VSIR, WAS, WDFY4, WNK2, XPO6, YPEL3, ZAP70, ZBTB34, ZDHHC18, ZFP36,
ZNF107, ZNF117, ZNF208, ZNF217, ZNF276, ZNF467, ZNF490, ZNF516, ZNF595, ZNF708, ZNF716, ZNF718, ZNF726, ZNF728, ZNF729, ZNF732, ZNF90, ZNF91, ZNF99, ZYX
